Organism: Escherichia coli K-12
Source: Gene Ontology annotations
Aspect: biological process
Evidence codes: IBA biological aspect of ancestor; IEA electronic annotation; IMP mutant phenotype

Genes annotated directly (2):
- gltP (glutamate/aspartate : H(+) symporter GltP): acts upstream of or within, IMP PMID:1971622 | involved in, IEA; IBA
- dctA (C4 dicarboxylate/orotate:H(+) symporter): involved in, IEA

Further genes annotated to more specific terms (16):
dcuC ttdT yjjB gltS dauA gltI dcuB gltK abgT satP gltJ yjjP gltL dcuA yiaM dcuD

GO term: dicarboxylic acid transport
The directed movement of dicarboxylic acids into, out of or within a cell, or between cells, by means of some agent such as a transporter or pore.
Identifier: GO:0006835
Parent terms: is a carboxylic acid transport
Child terms with annotated genes: C4-dicarboxylate transport (15); p-aminobenzoyl-glutamate transport (1); L-glutamate import (5)
